# progressive myoclonus epilepsy 3

Organism: Drosophila melanogaster
Source: Alliance of Genome Resources disease annotations
Evidence codes: IEA electronic annotation

A progressive myoclonus epilepsy characterized by onset of intractable myoclonic seizures before age 2 years and developmental regression that has material basis in homozygous or compound heterozygous mutation in the KCTD7 gene on chromosome 7q11.21.

Associated genes (1):
- CG8833 (uncharacterized protein): implicated via orthology, IEA based on WHI2 (Sce)

Identifier: DOID:0111446
Synonyms: CLN14; CLN14 disease; Epilepsy, Progressive Myoclonic, 3, with or without Intracellular Inclusions; EPM3; KCTD7-RELATED CONDITION; neuronal ceroid lipofuscinosis 14
Parent terms: is a autosomal recessive disease; is a progressive myoclonus epilepsy
